GO term: gel phase of interstitial matrix
Species: Rattus norvegicus
Database: Gene Ontology annotations
Description: Hydrogel filling the interstitial extracellular matrix space. Composed of proteoglycans such as hyaluronan and lectin-binding proteoglycans, SPOCK proteoglycans and small leucin-rich proteoglycan (SLRP).
Identifier: GO:0140150
Parent terms: is a external encapsulating structure; part of interstitial matrix
Aspect: cellular component
Evidence codes: IEA electronic annotation; ISO sequence orthology

Genes annotated directly (7):
- Chadl (chondroadherin-like): is active in, IEA; ISO | located in, IEA
- Hapln1 (hyaluronan and proteoglycan link protein 1): is active in, IEA; ISO
- Hapln2 (hyaluronan and proteoglycan link protein 2): is active in, ISO | located in, IEA
- Hapln3 (hyaluronan and proteoglycan link protein 3): is active in, ISO | located in, IEA
- Hapln4 (hyaluronan and proteoglycan link protein 4): located in, IEA; ISO
- Impg1 (interphotoreceptor matrix proteoglycan 1): is active in, ISO
- Impg2 (interphotoreceptor matrix proteoglycan 2): is active in, ISO

Genes annotated directly: located in, IEA (8):
- Epyc (epiphycan)
- Nyx (nyctalopin)
- Ogn (osteoglycin)
- Optc (opticin)
- Podn (podocan)
- Spock1 (sparc/osteonectin, cwcv and kazal like domains proteoglycan 1)
- Spock2 (SPARC/osteonectin, cwcv and kazal like domains proteoglycan 2)
- Spock3 (SPARC/osteonectin, cwcv and kazal like domains proteoglycan 3)
